microRNA set: GO0009982 pseudouridine synthase activity
Species: Homo sapiens
Database: miEAA, miRWalk GO mature

microRNAs (21):
hsa-miR-16-5p, hsa-miR-26b-5p, hsa-let-7b-5p, hsa-miR-935, hsa-miR-375-3p, hsa-miR-98-5p, hsa-miR-196a-5p, hsa-miR-155-5p, hsa-miR-361-5p, hsa-miR-296-3p, hsa-miR-124-3p, hsa-miR-151a-3p, hsa-miR-30d-5p, hsa-miR-34a-5p, hsa-miR-32-5p, hsa-miR-505-3p, hsa-let-7d-5p, hsa-miR-193b-3p, hsa-miR-17-5p, hsa-miR-335-5p, hsa-miR-423-3p
